regulation of synaptic vesicle exocytosis
Gallus gallus, Gene Ontology annotations

Any process that modulates the frequency, rate or extent of synaptic vesicle exocytosis.

Identifier: GO:2000300
Parent terms: is a regulation of neurotransmitter secretion; is a regulation of regulated secretory pathway
Regulates: regulates synaptic vesicle exocytosis
Child terms with annotated genes: regulation of calcium ion-dependent exocytosis of neurotransmitter (1); negative regulation of synaptic vesicle exocytosis (2)
Aspect: biological process
Evidence codes: IBA biological aspect of ancestor; IEA electronic annotation

Genes annotated directly (2):
- SV2B (synaptic vesicle glycoprotein 2B): involved in, IBA; IEA
- SV2C (synaptic vesicle glycoprotein 2C): involved in, IBA; IEA

Genes annotated directly: involved in, IEA (11):
CSPG5 PRKCB SLC4A8 CACNB4 STXBP5L LRRK2 FBXL20 VPS18 FBXO45 DVL1 PREPL

Genes annotated directly: involved in, IBA (9):
SYT13, A0A8V1AB59, RIMS1, RIMS4, SYT1, RIMS2, SYT8, DTNBP1, RIMS3

Further genes annotated to more specific terms (3):
- RAB3A (RAB3A, member RAS oncogene family)
- RAP1B (RAP1B, member of RAS oncogene family)
- SYT4 (synaptotagmin 4)
